Organism: Macaca mulatta
Source: Gene Ontology annotations
Aspect: biological process
Evidence codes: IBA biological aspect of ancestor

Genes annotated directly (1):
- SCT (secretin): involved in, IBA

GO term: negative regulation of gastrin-induced gastric acid secretion
Any process that stops, prevents or reduces the frequency, rate or extent of gastrin-induced gastric acid secretion.
Identifier: GO:1903640
Synonyms: down regulation of gastrin-induced gastric acid secretion; down-regulation of gastrin-induced gastric acid secretion; downregulation of gastrin-induced gastric acid secretion
Parent terms: is a negative regulation of gastric acid secretion; is a regulation of gastrin-induced gastric acid secretion
Regulates: negatively regulates gastrin-induced gastric acid secretion
